Organism: Homo sapiens
Source: Harmonizome dataset GeneSigDB Published Gene Signatures
Set type: PubMedID
Association: gene-PubMedID associations by PubMedID of publication reporting gene signature
Measurement: association by data aggregation

Genes (34):
CASP4, CD163, CDH1, CDH3, CLDN1, COL1A1, COL3A1, COL6A2, CXCL8, EIF6, GJA1, HLA-G, IFI16, IFI30, IL13RA1, ILF2, JUP, KRT15, KRT16, KRT2, KRT6C, KRT7, LAMB3, NME1, PDCD5,
PHLDA2, RBBP7, SERPINB5, SERPINH1, SPARC, SPG21, ST14, STT3A, ZNF211

Gene list: 17349526-Table2
Study: PMID:17349526
Link: http://genesigdb.org/genesigdb/signaturedetail.jsp?signatureId=17349526-Table2
